pparg
Homo sapiens, Harmonizome dataset GeneRIF Biological Term Annotations

peroxisome proliferator-activated receptor gamma. This gene encodes a member of the peroxisome proliferator-activated receptor (PPAR) subfamily of nuclear receptors. PPARs form heterodimers with retinoid X receptors (RXRs) and these heterodimers regulate transcription of various genes. Three subtypes of PPARs are known: PPAR-alpha, PPAR-delta, and PPAR-gamma. The protein encoded by this gene is PPAR-gamma and is a regulator of adipocyte differentiation. Additionally, PPAR-gamma has been implicated in the pathology of numerous diseases including obesity, diabetes, atherosclerosis and cancer. Alternatively spliced transcript variants that encode different isoforms have been described. [provided by RefSeq, Jul 2008] (NCBI Entrez Gene Database, 5468)

Set type: biological term
Association: gene-biological term associations from literature-supported statements describing functions of genes
Measurement: association by literature curation

Genes (53):
LGALS9, KIF11, PPARGC1A, CDKN2A, RARG, FABP5, VCAM1, RXRA, LPIN1, HNF4A, HHEX, ABCA1, IGFBP2, IDE, KCNJ11, UBR1, IRS1, CUL1, PTGS2, TNFAIP3, RARA, FXN, SIRT1, SKP1, IGF2BP2,
ATF3, PPP1R3A, CDKN2B, NSD1, PPARD, PPARG, ADIPOQ, APOBEC1, ESR2, RARB, TCF7L2, STAT5B, LPA, ABCC8, CDKAL1, ADIPOR1, SLC9A3, PAX8, SLC30A8, LPL, EGFR, CAV1, NFKB1, SPI1, KL,
ADIPOR2, PPARA, NR1H3
